VEGFC (Homo sapiens): relations recorded in curated interaction databases

VEGFC interacts with FLT4 (BIND/IntAct/DIP/BioGRID/HPRD) [PMID 8700872, 12810700, 21130043]; FYN (BIND) [PMID 8805554]; HNF4A (BIND) [PMID 14988562]; KDR (BIND/IntAct/DIP/BioGRID/HPRD) [PMID 11332691, 12810700, 18593464, 20145116]; SGTB (IntAct/BioGRID) [PMID 32296183].
VEGFC is in a complex with ITGA9 (CORUM) [PMID 15590642]; ITGB1 (CORUM) [PMID 15590642]; NRP1 (CORUM) [PMID 16816121]; NRP2 (CORUM) [PMID 16816121].